Organism: Homo sapiens
Source: miEAA, miRPathDB WikiPathways mature

microRNAs (5):
- hsa-miR-138-5p
- hsa-miR-33a-5p
- hsa-miR-27a-3p
- hsa-miR-193a-5p
- hsa-miR-4301

microRNA set: Transcriptional cascade regulating adipogenesis
